Organism: Saccharomyces cerevisiae S288C
Source: Alliance of Genome Resources disease annotations
Evidence codes: IEA electronic annotation

Associated genes (1):
- TUB2 (beta-tubulin): implicated via orthology, IEA based on TUBB6 (Hsa)

Disease: congenital facial palsy with ptosis and velopharyngeal dysfunction
A syndrome characterized by variable congenital nonprogressive bilateral facial palsy, velopharyngeal dysfunction, and ptosis, without limitation of ocular abduction, limb abnormalities, or impaired cognition that has material basis in heterozygous mutation in the TUBB6 gene on chromosome 18p11.
Identifier: DOID:0070743
Synonyms: FPVEPD; TUBB6-related condition
Parent terms: is a autosomal dominant disease; is a facial paralysis; is a syndrome
